Gene list: Influenza A virus (A/California/04/2009(H1N1)) polymerase PB2 (gene: PB2)
Species: Homo sapiens
Database: Enrichr library Virus-Host PPI P-HIPSTer 2020
Set type: human proteins that interact, or are predicted to interact, with a virus or viral protein
Resource: http://phipster.org/

Genes (21):
- BRCA1 (BRCA1 DNA repair associated)
- CDK2 (cyclin dependent kinase 2)
- CSNK2A1 (casein kinase 2 alpha 1)
- DIAPH1 (diaphanous related formin 1)
- EZR (ezrin)
- GRB2 (growth factor receptor bound protein 2)
- GSK3B (glycogen synthase kinase 3 beta)
- ITGA4 (integrin subunit alpha 4)
- PFAS (phosphoribosylformylglycinamidine synthase)
- SFN (stratifin)
- SRC (SRC proto-oncogene, non-receptor tyrosine kinase)
- SRPK2 (SRSF protein kinase 2)
- STAT1 (signal transducer and activator of transcription 1)
- TRIB3 (tribbles pseudokinase 3)
- VARS1 (valyl-tRNA synthetase 1)
- YWHAB (tyrosine 3-monooxygenase/tryptophan 5-monooxygenase activation protein beta)
- YWHAE (tyrosine 3-monooxygenase/tryptophan 5-monooxygenase activation protein epsilon)
- YWHAG (tyrosine 3-monooxygenase/tryptophan 5-monooxygenase activation protein gamma)
- YWHAH (tyrosine 3-monooxygenase/tryptophan 5-monooxygenase activation protein eta)
- YWHAQ (tyrosine 3-monooxygenase/tryptophan 5-monooxygenase activation protein theta)
- YWHAZ (tyrosine 3-monooxygenase/tryptophan 5-monooxygenase activation protein zeta)
